Organism: Schizosaccharomyces pombe
Source: PomBase single-locus phenotype annotations

Genes whose perturbation gives this phenotype (1):
- clc1 (clathrin light chain Clc1): clc1delta (deletion, microscopy) PMID:23977061

Phenotype: abolished protein localization to cell surface
A cell phenotype observed in the vegetative growth phase of the life cycle in which the localization of a protein to the cell surface is abolished. The cell surface refers to the external part of the cell wall and/or plasma membrane.
Identifier: FYPO:0002815
Synonyms: abolished protein localisation to cell surface; abolished protein localization to cell surface during vegetative growth; protein localization to cell surface abolished
Parent terms: is a abnormal protein localization to cell surface
